Organism: Mus musculus
Source: Alliance of Genome Resources curated wild-type expression
Aspect: anatomical structure

Genes expressed here (73):
- Abl1 (Abl proto-oncogene 1, non-receptor tyrosine kinase): (TS19, RT-PCR) PMID:27709293
- Aff3 (AF4/FMR2 family, member 3): (TS19, RNA in situ) PMID:24763282
- Aldh1a2 (aldehyde dehydrogenase family 1, subfamily A2): (TS19, RNA in situ) PMID:33560225; (TS19, RNA in situ) PMID:9106168
- Anxa5 (annexin A5): (TS19, RT-PCR) PMID:27709293
- Bad (BCL2-associated agonist of cell death): (TS19, RT-PCR) PMID:27709293
- Barx2 (BarH-like homeobox 2): (TS19, RNA in situ) PMID:15800003
- Bcl2 (B cell leukemia/lymphoma 2): (TS19, immunohistochemistry) PMID:8030757
- Bhlha9 (basic helix-loop-helix family, member a9): (TS19, knock-in reporter) PMID:24852374
- Bid (BH3 interacting domain death agonist): (TS19, RT-PCR) PMID:27709293
- Bmp2 (bone morphogenetic protein 2): (TS19, RNA in situ) PMID:16207730; (TS19, RNA in situ) PMID:9671585
- Bmp4 (bone morphogenetic protein 4): (TS19, RNA in situ) PMID:11850178
- Casp14 (caspase 14): (TS19, RT-PCR) PMID:27709293
- Casp4 (caspase 4, apoptosis-related cysteine peptidase): (TS19, RT-PCR) PMID:27709293
- Casp8 (caspase 8): (TS19, RT-PCR) PMID:27709293; (TS19, immunohistochemistry) PMID:27709293
- Cd40 (CD40 antigen): (TS19, RT-PCR) PMID:27709293
- Cdkn1a (cyclin dependent kinase inhibitor 1A): (TS19, knock-in reporter) PMID:29872106
- Cdon (cell adhesion associated, oncogene regulated): (TS19, RNA in situ) PMID:10974670
- Cideb (cell death-inducing DNA fragmentation factor, alpha subunit-like effector B): (TS19, RT-PCR) PMID:27709293
- Col2a1 (collagen, type II, alpha 1): (TS19, RNA in situ) PMID:22708793; (TS19, RT-PCR) PMID:7574296
- Cyp26a1 (cytochrome P450, family 26, subfamily a, polypeptide 1): (TS19, RNA in situ) PMID:9250660; (TS19, RNA in situ) PMID:11520679
- Cyp26b1 (cytochrome P450, family 26, subfamily b, polypeptide 1): (TS19, RNA in situ) PMID:11520679
- Dach2 (dachshund family transcription factor 2): (TS19, RNA in situ) PMID:11287190
- Dapk1 (death associated protein kinase 1): (TS19, RT-PCR) PMID:27709293
- Efna1 (ephrin A1): (TS19, RNA in situ) PMID:8903354
- Efna3 (ephrin A3): (TS19, RNA in situ) PMID:16466970
- Efnb1 (ephrin B1): (TS19, RNA in situ) PMID:8903354
- Epha2 (Eph receptor A2): (TS19, immunohistochemistry) PMID:8183555
- Epha3 (Eph receptor A3): (TS19, RNA in situ) PMID:15944189
- Evx2 (even-skipped homeobox 2): (TS19, RNA in situ) PMID:8978698
- Fas (Fas cell surface death receptor): (TS19, RT-PCR) PMID:27709293; (TS19, immunohistochemistry) PMID:27709293
- Fasl (Fas ligand): (TS19, immunohistochemistry) PMID:27709293
- Fgf8 (fibroblast growth factor 8): (TS19, RNA in situ) PMID:11850178
- Gdf5 (growth differentiation factor 5): (TS19, RNA in situ) PMID:9012517
- Gli1 (GLI-Kruppel family member GLI1): (TS19, RT-PCR) PMID:32268095
- Gli3 (GLI-Kruppel family member GLI3): (TS19, RNA in situ) PMID:31169497
- Glis3 (GLIS family zinc finger 3): (TS19, RNA in situ) PMID:14500813
- Grem1 (gremlin 1, DAN family BMP antagonist): (TS19, RNA in situ) PMID:23499659
- Hoxa13 (homeobox A13): (TS19, knock-in reporter) PMID:20034107; (TS19, RNA in situ) PMID:20043900; 1 more
- Hoxd10 (homeobox D10): (TS19, RNA in situ) PMID:9342042
- Hoxd11 (homeobox D11): (TS19, RNA in situ) PMID:9882503; (TS19, RNA in situ) PMID:11850178; 1 more
- Hoxd12 (homeobox D12): (TS19, RNA in situ) PMID:11850178; (TS19, RNA in situ) PMID:22708793
- Hoxd13 (homeobox D13): (TS19, immunohistochemistry) PMID:11543619; (TS19, RNA in situ) PMID:9342042; 7 more
- Irx1 (Iroquois homeobox 1): (TS19, RNA in situ) PMID:9486539; (TS19, RNA in situ) PMID:11472848
- Met (met proto-oncogene, receptor tyrosine kinase): (TS19, RNA in situ) PMID:8681797
- Mir140 (microRNA 140): (TS19, RNA in situ) PMID:16828749
- Mmp17 (matrix metallopeptidase 17): (TS19, knock-in reporter) PMID:28926609
- Naip1 (NLR family, apoptosis inhibitory protein 1): (TS19, RT-PCR) PMID:27709293
- Nod1 (nucleotide-binding oligomerization domain containing 1): (TS19, RT-PCR) PMID:27709293
- Nog (noggin): (TS19, RNA in situ) PMID:23499659
- Papss2 (3'-phosphoadenosine 5'-phosphosulfate synthase 2): (TS19, RNA in situ) PMID:17436279
- Pax9 (paired box 9): (TS19, RNA in situ) PMID:7649395
- Plpp3 (phospholipid phosphatase 3): (TS19, knock-in reporter) PMID:19123136
- Prickle1 (prickle planar cell polarity protein 1): (TS19, RNA in situ) PMID:23913870
- Ptch1 (patched 1): (TS19, RT-PCR) PMID:32268095
- Rarb (retinoic acid receptor, beta): (TS19, RNA in situ) PMID:9106168
- Ripk1 (receptor (TNFRSF)-interacting serine-threonine kinase 1): (TS19, RT-PCR) PMID:27709293
- Sgk1 (serum/glucocorticoid regulated kinase 1): (TS19, RNA in situ) PMID:15944189
- Shh (sonic hedgehog signaling molecule): (TS19, RNA in situ) PMID:11850178; (TS19, RNA in situ) PMID:23913870; 1 more
- Six2 (sine oculis-related homeobox 2): (TS19, RNA in situ) PMID:7720577; (TS19, RNA in situ) PMID:23499659
- Slit2 (slit guidance ligand 2): (TS19, RNA in situ) PMID:10433822
- Sost (sclerostin): (TS19, knock-in reporter) PMID:23994639
- Sox9 (SRY (sex determining region Y)-box 9): (TS19, RNA in situ) PMID:22708793
- Spred2 (sprouty-related EVH1 domain containing 2): (TS19, knock-in reporter) PMID:20882678
- Srgn (serglycin): (TS19, RT-PCR) PMID:7574296
- Tbx5 (T-box 5): (TS19, RNA in situ) PMID:8798150
- Tfap2b (transcription factor AP-2 beta): (TS19, RNA in situ) PMID:26277217
- Tgfb2 (transforming growth factor, beta 2): (TS19, RT-PCR) PMID:7574296
- Tnfrsf1a (tumor necrosis factor receptor superfamily, member 1a): (TS19, RT-PCR) PMID:27709293
- Tnfsf12 (tumor necrosis factor (ligand) superfamily, member 12): (TS19, RT-PCR) PMID:27709293
- Traf3 (TNF receptor-associated factor 3): (TS19, RT-PCR) PMID:27709293
- Trp63 (transformation related protein 63): (TS19, RT-PCR) PMID:27709293
- Trp73 (transformation related protein 73): (TS19, RT-PCR) PMID:27709293
- Wnt5a (WNT family member 5A): (TS19, RNA in situ) PMID:23913870

Further genes annotated to more specific terms (91):
Adamts3, Arhgap31, Arid5b, Bambi, Cdh1, Cdh3, Cited4, Col1a2, Cpa2, Ctnnb1, Cux2, Dach1, Dcx, Dkk1, Dkk2, Dkk3, Dlx2, Dlx5, Dock6, Emx1, En1, En2, Enpp1, Etl4, Evx1,
Fgf4, Fgfr1, Fgfr2, Foxn2, Fras1, Frzb, Fzd7, Fzd9, Gja1, Glis1, Hand2, Hes6, Hgf, Hmgn1, Hoxc10, Hoxc11, Hoxc12, Hoxc13, Hoxc9, Id2, Igfbp2, Igfbp5, Irx2, Jag2, Jtb,
Kcnh2, Kirrel1, Kirrel3, Lmx1b, Mid1ip1, Msx1, Msx2, Nav2, Notch1, Pam, Pdgfa, Pdgfra, Plxdc2, Prdm1, Prrx1, Rspo2, Sall1, Sfrp2, Smad1, Smad5, Smad9, Snap91, Sp6, Spry4, Sulf1,
Tbx18, Tbx2, Tbx3, Tbx4, Tfap2c, Unc5b, Wif1, Wnt10a, Wnt10b, Wnt11, Wnt16, Wnt5b, Wnt6, Wnt7a, Zfp503, Zic5

Structure: handplate
Identifier: EMAPA:17245
Parent terms: is a autopod; part of forelimb bud
Child terms with annotated genes: handplate ectoderm (67); handplate mesenchyme (57)
